Organism: Danio rerio
Source: Gene Ontology annotations
Aspect: molecular function
Evidence codes: IBA biological aspect of ancestor

Genes annotated directly (3):
- fgf8a: enables, IBA
- fgf8b: enables, IBA
- fgf17: enables, IBA

GO term: type 1 fibroblast growth factor receptor binding
Binding to a type 1 fibroblast growth factor receptor (FGFR1).
Identifier: GO:0005105
Parent terms: is a fibroblast growth factor receptor binding
